# ZFHX4 (zinc finger homeobox 4)

Organism: Homo sapiens
Source: ChEA3, Enrichr query co-occurrence library
Content: the 300 genes that most often appear with the factor in gene lists submitted for enrichment analysis

Co-occurring genes (298):
SLIT2 ZFHX3 VCAN MEIS2 FAT4 CDH11 DLEC1 NCOA3 PXDN IGFBP5 NFIA DDR2 ZEB2 NR2F2 NFIB RUNX1T1 NR2F1 COL5A2 FN1 PTPRD EGR1 LPAR1 COL12A1 THBS1 ABCA1
COL1A2 CDH2 FBN1 EBF1 COL1A1 COL11A1 ZBTB20 PRRX1 PDGFRA SOX9 AHNAK CYP1B1 PCDHB16 PCDH7 PCDH18 CCDC80 COL3A1 NELL2 SERPINB8 SULF1 FLRT2 TIMP3 CHD6 DCN MAP1B
LRIG1 BNC2 AKAP12 MEIS1 TRPS1 COL5A1 MEF2C RBMS3 DCLK1 ANK2 TNC MN1 SLIT1 SEMA3C SOX6 FAT3 PLXNA2 GLI3 FBN2 CXCL12 EPHA4 ROBO1 TCF7L2 FAT1 EFNA5
IRS1 CCND2 DPYSL3 NRP1 BHLHE40 PLPP3 FST HOOK2 CADPS2 GJA1 MYLK MAFB FOXP2 SOX11 GPC6 CCN2 DACH1 EPHA3 FSTL1 THBS2 EBF3 FGFR1 GAS1 ZFPM2 EPHA7
ANGPT1 ARID5B NTRK2 LTBP1 SEMA5A CCN1 LAMA4 IGF1 ADGRL2 FIGN ADAMTS1 SEMA6D NBEA POSTN ADAMTS5 EFEMP1 TNS1 PTP4A3 SFRP2 COL6A3 TENM4 SFRP1 CDH6 CACNA2D1 ROBO2
FLNC TGFB2 PDGFC PTN EFNB2 ZEB1 HMCN1 PXMP2 PCDH9 MME GFRA1 PALLD NCAM1 TEAD1 SATB2 DMD IGFBP3 ITGB8 KITLG MMP16 SVEP1 ETV1 DST ID4 COLEC12
MAF VIM GLI2 NPRL3 KALRN TGFBR3 CELF2 KCNMA1 DPYSL2 ANK3 PIK3R1 ENPP2 LOX AURKB FZD9 MMP2 SYNE1 KIF26B NAV2 LIFR PDZRN3 COL4A2 SGK1 SPARC MECOM
EDIL3 PAPPA EGFR ZFP36L1 COL4A1 LAMA2 PRKG1 THSD7A PDGFRB PBX1 SEMA3A KLF4 LOXL2 BICC1 TSHZ3 NAV3 DAB2 SOX4 BACH2 PLAGL1 WNT5A METAP2 SOX5 NAV1 PLXDC2
OSER1 SLC7A11 PCDH17 JAG1 CDH19 RORA SEMA6A ADAM12 CADM1 SERPINF1 CDKN1A CACNA1A FZD1 HHAT CALD1 NOTCH2 IGF2 TWIST1 SETBP1 GPM6B CXCL10 DUSP6 TOX LIMCH1 ANTXR1
C1D FOS TXNIP INHBA CELSR1 GSN LRP1B CHD7 HOOK1 MRC2 ADGRL3 AUTS2 AFF3 ALCAM ID3 FGFR2 CFH ALDH1A1 OLFML3 PRUNE2 PTPRZ1 MSRB3 SCARA3 MRTFA RELN
DTNA SLC1A3 LHFPL6 ANTXR2 LPP ARL4C TENM1 RND3 TINAGL1 AKR1B1 NFIX FOXP1 HAS2 TSHZ2 PTX3 PRSS23 MEST ID2 CTDSP2 NRG1 PLOD2 NUAK1 HDAC9 MYO10 SORCS2
PDE4D PREX2 NEGR1 PSD3 PHLDB2 JUN SLC4A4 LOXL1 LUM NID1 EYA1 SLC8A1 NR4A2 COL6A2 EYA4 COL14A1 COL6A1 NCALD VGLL3 TENM2 DACT1 MATN2 CDK14
